Organism: Gallus gallus
Source: Gene Ontology annotations
Aspect: biological process
Evidence codes: IBA biological aspect of ancestor; IEA electronic annotation

Genes annotated directly (4):
- C1QBP (complement C1q binding protein): involved in, IBA; IEA
- NSUN4 (NOP2/Sun RNA methyltransferase family member 4): involved in, IEA
- PNPT1 (polyribonucleotide nucleotidyltransferase 1): involved in, IEA
- SUPV3L1 (Suv3 like RNA helicase): involved in, IEA

Further genes annotated to more specific terms (2):
- PDE12 (phosphodiesterase 12)
- REXO2 (RNA exonuclease 2)

GO term: mitochondrial RNA catabolic process
The chemical reactions and pathways resulting in the breakdown of RNA transcribed from the mitochondrial genome and occurring in the mitochondrion.
Identifier: GO:0000957
Parent terms: is a mitochondrial RNA metabolic process; is a RNA catabolic process
Child terms with annotated genes: mitochondrial mRNA catabolic process (3); mitochondrial RNA surveillance (2)
